Gene list: Reading Disabilities
Species: Homo sapiens
Database: Harmonizome dataset DisGeNET Gene-Disease Associations
Description: disease cluster belonging to disease group other (Genetic Association Database)
Link: https://www.disgenet.org/browser/0/1/0/C0871215
Set type: disease
Association: gene-disease associations curated from genetic association studies
Measurement: genetic association by data aggregation from genome-wide association and other genetic association studies

Genes (21):
- ACOT13 (acyl-CoA thioesterase 13)
- DCDC2 (doublecortin domain containing 2)
- DNAAF4 (dynein axonemal assembly factor 4)
- DRD1 (dopamine receptor D1)
- FOXP2 (forkhead box P2)
- HLA-DRB1 (major histocompatibility complex, class II, DR beta 1)
- KIAA0319 (KIAA0319)
- KIAA0319L (KIAA0319 like)
- MOG (myelin oligodendrocyte glycoprotein)
- OTX1 (orthodenticle homeobox 1)
- PRTG (protogenin)
- RBM45 (RNA binding motif protein 45)
- ROBO1 (roundabout guidance receptor 1)
- SEMA4F (ssemaphorin 4F)
- SHC2 (SHC adaptor protein 2)
- SLC6A3 (solute carrier family 6 member 3)
- TDP2 (tyrosyl-DNA phosphodiesterase 2)
- TRD (T cell receptor delta locus)
- WASF1 (WASP family member 1)
- WASF3 (WASP family member 3)
- ZNF385D (zinc finger protein 385D)
